# sequestering of extracellular ligand from receptor

Organism: Mus musculus
Source: miEAA, miRPathDB GO Biological process mature

microRNAs (2):
mmu-miR-133a-3p, mmu-miR-133b-3p
